Gene set: WNT7A
Species: Homo sapiens
Database: Enrichr library BioPlex 2017
Set type: proteins that physically interact with the named protein or belong to its complex
Resource: http://bioplex.hms.harvard.edu/

Genes (26):
WLS, PPP2R2D, FSTL1, PPP2CA, CRELD2, CALR, COL6A1, TUBB1, WNT7B, PASK, CANX, POFUT4, SDF2L1, RSPRY1, LOXL2, LDLR, TUBB8, WNT5A, TUBA1A, HSPA5, MAPK9, NPTX1, TUBA4A, TUBB3, PIK3AP1,
FBLN1
